# signal complex assembly

Organism: Bos taurus
Source: Gene Ontology annotations
Aspect: biological process
Evidence codes: IEA electronic annotation

The aggregation, arrangement and bonding together of a set of components to form a complex capable of relaying a signal within a cell.

Genes annotated directly (2):
- PTK2 (protein tyrosine kinase 2): involved in, IEA
- PTK2B (protein tyrosine kinase 2 beta): involved in, IEA

Identifier: GO:0007172
Synonyms: signal complex formation
Parent terms: is a regulation of signal transduction; is a protein-containing complex assembly
